# up 5nM dasatinib vs ctrl K562 (Human) [19651622]

Organism: Homo sapiens
Source: Enrichr library SILAC Phosphoproteomics
Set type: proteins whose phosphorylation changes after a perturbation
Resource: http://amp.pharm.mssm.edu/lib/keacommandline.jsp

Genes (34):
- ABLIM3 (actin binding LIM protein family member 3)
- BABAM1 (BRISC and BRCA1 A complex member 1)
- BCL9L (BCL9 like)
- C5orf15 (chromosome 5 open reading frame 15)
- CEP170 (centrosomal protein 170)
- CLTA (clathrin light chain A)
- DYNC1H1 (dynein cytoplasmic 1 heavy chain 1)
- EEF2K (eukaryotic elongation factor 2 kinase)
- EHMT2 (euchromatic histone lysine methyltransferase 2)
- ENSA (endosulfine alpha)
- HDAC1 (histone deacetylase 1)
- IWS1 (interacts with SUPT6H, CTD assembly factor 1)
- KIF1C (kinesin family member 1C)
- LEO1 (LEO1 component of Paf1/RNA polymerase II complex)
- MIER1 (MIER1 transcriptional regulator)
- MYO18A (myosin XVIIIA)
- NCOA7 (nuclear receptor coactivator 7)
- NIPBL (NIPBL cohesin loading factor)
- NME1 (NME/NM23 nucleoside diphosphate kinase 1)
- NME1-NME2 (NME1-NME2 readthrough)
- NOP14 (NOP14 nucleolar protein)
- PARD3 (par-3 family cell polarity regulator)
- PNISR (PNN interacting serine and arginine rich protein)
- PTRH1 (peptidyl-tRNA hydrolase 1 homolog)
- RPLP0 (ribosomal protein lateral stalk subunit P0)
- RPS15A (ribosomal protein S15a)
- SENP6 (SUMO specific peptidase 6)
- SLC4A7 (solute carrier family 4 member 7)
- SUGT1 (SGT1 assembly cochaperone of MIS12 kinetochore complex)
- TRIO (trio Rho guanine nucleotide exchange factor)
- TSNAX (translin associated factor X)
- UBXN7 (UBX domain protein 7)
- VARS1 (valyl-tRNA synthetase 1)
- ZDHHC23 (zDHHC palmitoyltransferase 23)

Study: PMID:19651622
